Organism: Drosophila melanogaster
Source: FlyEnrichr library GO Biological Process GeneRIF Predicted zscore
Set type: genes predicted for the term from their co-expression with genes already linked to it

Genes (29):
Dcr-1 Polr2A msps Nup98-96 Kdm2 rictor cno mld Ge-1 enok psq Spc105R east Nup153 mei-41 RhoGEF2 cnk Tlk trr BRWD3 Src42A Sos pds5 kug hang
Rok disp fs(1)h DIP2

Set: regulation of protein ADP-ribosylation (GO:0010835)
